GO term: positive regulation of endoplasmic reticulum unfolded protein response
Species: Canis lupus familiaris
Database: Gene Ontology annotations
Description: Any process that activates or increases the frequency, rate or extent of endoplasmic reticulum unfolded protein response.
Identifier: GO:1900103
Synonyms: activation of ER unfolded protein response; activation of erUPR; positive regulation of ER unfolded protein response; positive regulation of erUPR; up regulation of endoplasmic reticulum unfolded protein response; up regulation of ER unfolded protein response
Parent terms: is a regulation of endoplasmic reticulum unfolded protein response; is a positive regulation of intracellular signal transduction; is a positive regulation of response to endoplasmic reticulum stress
Regulates: positively regulates endoplasmic reticulum unfolded protein response
Child terms with annotated genes: positive regulation of ATF6-mediated unfolded protein response (1); positive regulation of IRE1-mediated unfolded protein response (2); positive regulation of PERK-mediated unfolded protein response (2)
Aspect: biological process
Evidence codes: IEA electronic annotation

Genes annotated directly (2):
- ERN1 (endoplasmic reticulum to nucleus signaling 1): involved in, IEA
- SHISA5 (shisa family member 5): involved in, IEA

Further genes annotated to more specific terms (3):
TMEM33 AGR2 ATF6
